GO term: negative regulation of sensory perception of pain
Species: Macaca mulatta
Database: Gene Ontology annotations
Description: Any process that stops, prevents or reduces the frequency, rate or extent of sensory perception of pain.
Identifier: GO:1904057
Synonyms: down regulation of nociception; down regulation of sensory perception of pain; down-regulation of nociception; down-regulation of sensory perception of pain; downregulation of nociception; downregulation of sensory perception of pain
Parent terms: is a negative regulation of nervous system process; is a regulation of sensory perception of pain
Regulates: negatively regulates sensory perception of pain
Aspect: biological process
Evidence codes: IEA electronic annotation

Genes annotated directly (1):
- MRGPRX1 (MAS-related GPR, member X1): involved in, IEA
